microRNA set: DNA recombinase assembly (GO:0000730)
Species: Homo sapiens
Database: miEAA, GO Annotations indirect mature

microRNAs (145):
- hsa-miR-1273h-5p
- hsa-miR-6779-5p
- hsa-miR-7703
- hsa-miR-513c-5p
- hsa-miR-6727-3p
- hsa-miR-550a-3-5p
- hsa-miR-508-5p
- hsa-miR-4321
- hsa-miR-6808-5p
- hsa-miR-498-5p
- hsa-miR-6858-3p
- hsa-miR-6747-3p
- hsa-miR-6722-3p
- hsa-miR-384
- hsa-miR-371a-5p
- hsa-miR-3675-3p
- hsa-miR-1271-3p
- hsa-miR-149-3p
- hsa-miR-4722-3p
- hsa-miR-4763-3p
- hsa-miR-122-3p
- hsa-miR-6821-3p
- hsa-miR-4325
- hsa-miR-6785-5p
- hsa-miR-3925-3p
- hsa-miR-6746-5p
- hsa-miR-3174
- hsa-miR-1909-3p
- hsa-miR-4279
- hsa-miR-4487
- hsa-miR-3689b-3p
- hsa-miR-373-5p
- hsa-miR-197-3p
- hsa-miR-6811-3p
- hsa-miR-6790-3p
- hsa-miR-564
- hsa-miR-6771-3p
- hsa-miR-4454
- hsa-miR-940
- hsa-miR-372-5p
- hsa-miR-6502-5p
- hsa-miR-616-5p
- hsa-miR-3689a-3p
- hsa-miR-23b-3p
- hsa-miR-590-3p
- hsa-miR-6893-5p
- hsa-miR-874-5p
- hsa-miR-3160-3p
- hsa-miR-770-5p
- hsa-miR-7975
- hsa-miR-32-5p
- hsa-miR-6847-3p
- hsa-miR-6499-3p
- hsa-miR-6849-3p
- hsa-miR-4786-5p
- hsa-miR-766-3p
- hsa-miR-1228-3p
- hsa-miR-363-3p
- hsa-miR-214-5p
- hsa-miR-6864-3p
- hsa-miR-548s
- hsa-miR-4735-5p
- hsa-miR-6883-5p
- hsa-miR-155-5p
- hsa-miR-377-5p
- hsa-miR-4537
- hsa-miR-6799-5p
- hsa-miR-1915-3p
- hsa-miR-514b-5p
- hsa-miR-3672
- hsa-miR-6767-3p
- hsa-miR-6780a-5p
- hsa-miR-1224-3p
- hsa-miR-6840-3p
- hsa-miR-92b-3p
- hsa-miR-4676-5p
- hsa-miR-6073
- hsa-miR-7106-5p
- hsa-miR-3149
- hsa-miR-921
- hsa-miR-142-3p
- hsa-miR-769-5p
- hsa-miR-6819-3p
- hsa-miR-3689c
- hsa-miR-571
- hsa-miR-34a-5p
- hsa-miR-378a-5p
- hsa-miR-3685
- hsa-miR-371b-5p
- hsa-miR-96-5p
- hsa-miR-4684-5p
- hsa-miR-455-3p
- hsa-miR-7851-3p
- hsa-miR-367-3p
- hsa-miR-219a-1-3p
- hsa-miR-575
- hsa-miR-3689d
- hsa-miR-6086
- hsa-miR-212-5p
- hsa-miR-3926
- hsa-miR-4267
- hsa-miR-25-3p
- hsa-miR-6851-5p
- hsa-miR-550a-5p
- hsa-miR-3934-5p
- hsa-miR-1301-5p
- hsa-miR-192-5p
- hsa-miR-6877-3p
- hsa-miR-4712-5p
- hsa-miR-6872-3p
- hsa-miR-107
- hsa-miR-6764-5p
- hsa-miR-4726-3p
- hsa-miR-30b-3p
- hsa-miR-1207-5p
- hsa-miR-4710
- hsa-miR-5690
- hsa-miR-7847-3p
- hsa-miR-1976
- hsa-miR-3190-5p
- hsa-miR-6514-3p
- hsa-miR-103a-3p
- hsa-miR-7854-3p
- hsa-miR-5571-3p
- hsa-miR-3192-5p
- hsa-miR-6516-5p
- hsa-miR-764
- hsa-miR-493-3p
- hsa-miR-215-5p
- hsa-miR-490-3p
- hsa-miR-193b-3p
- hsa-miR-6813-3p
- hsa-miR-221-3p
- hsa-miR-7977
- hsa-miR-92a-3p
- hsa-miR-4728-5p
- hsa-miR-6771-5p
- hsa-miR-124-3p
- hsa-miR-891a-3p
- hsa-miR-7855-5p
- hsa-miR-4775
- hsa-miR-328-3p
- hsa-miR-4294
- hsa-miR-558
- hsa-miR-92a-1-5p
